Organism: Homo sapiens
Source: Probes & Drugs

Targets (4):
- PPO1: biochemical pActivity 4.97
- PPO3: biochemical pActivity 4.97
- PPO4: biochemical pActivity 4.97
- PPO2: biochemical pActivity 4.97

Compound: PD241932
